DYNLT2B (Homo sapiens): relations recorded in curated interaction databases

DYNLT2B interacts with ABHD17A (IntAct/BioGRID) [PMID 26186194, 28514442, 33961781]; ABHD17B (IntAct/BioGRID) [PMID 28514442, 33961781]; ABTB2 (IntAct/BioGRID) [PMID 28514442, 33961781]; ACTN2 (IntAct/BioGRID) [PMID 25910212]; BORA (BioGRID) [PMID 33961781]; BRCA1 (BioGRID) [PMID 22990118]; CDKN2D (IntAct/BioGRID) [PMID 32296183]; CLMN (IntAct/BioGRID) [PMID 28514442, 33961781]; COMMD10 (IntAct/BioGRID) [PMID 28514442, 33961781]; CSNK2B (IntAct/BioGRID) [PMID 21900206]; DEFB121 (IntAct/BioGRID) [PMID 28514442, 33961781]; DYNC2I1 (IntAct/BioGRID) [PMID 27173435, 28514442, 33961781]; DYNC2I2 (IntAct/BioGRID) [PMID 27173435, 28514442, 33961781]; DYNC2LI1 (BioGRID) [PMID 35271311]; DYNLL1 (IntAct/BioGRID) [PMID 27173435, 33961781, 35271311]; DYNLL2 (BioGRID) [PMID 33961781, 35271311]; DYNLRB1 (IntAct/BioGRID) [PMID 27173435]; DYNLRB2 (IntAct/BioGRID) [PMID 27173435]; DYNLT1 (IntAct/BioGRID) [PMID 26638075, 27173435, 28718761, 32296183, 33961781]; DYNLT3 (IntAct/BioGRID) [PMID 27173435]; DYNLT4 (BioGRID) [PMID 33961781]; GTF2F2 (IntAct/BioGRID) [PMID 20195357]; HNRNPL (BioGRID) [PMID 28611215]; LETM2 (BioGRID) [PMID 33961781]; MAPRE2 (IntAct/BioGRID) [PMID 27173435].
DYNLT2B interacts with NDUFB3 (BioGRID) [PMID 33961781]; PAFAH1B1 (IntAct/BioGRID) [PMID 27173435]; PLD2 (BioGRID) [PMID 33961781]; PLEKHG2 (BioGRID) [PMID 33961781]; PPP2CB (IntAct/BioGRID) [PMID 21900206]; SNX2 (IntAct/BioGRID) [PMID 28514442, 33961781]; SNX6 (IntAct/BioGRID) [PMID 28514442, 33961781]; TCTE1 (IntAct) [PMID 26638075]; TIPRL (IntAct/BioGRID) [PMID 27173435]; TK1 (IntAct/BioGRID) [PMID 21900206]; TRIM55 (IntAct/BioGRID) [PMID 31391242]; TRIM63 (BioGRID) [PMID 31391242]; VIM (IntAct/BioGRID) [PMID 27173435]; VWA2 (IntAct/BioGRID) [PMID 28514442, 33961781].
DYNLT2B is in a complex with DYNC2H1 (CORUM) [PMID 25205765]; DYNC2I1 (CORUM) [PMID 25205765]; DYNC2I2 (CORUM) [PMID 25205765]; DYNC2LI1 (CORUM) [PMID 25205765]; DYNLL1 (CORUM) [PMID 25205765]; DYNLL2 (CORUM) [PMID 25205765]; DYNLRB1 (CORUM) [PMID 25205765]; DYNLRB2 (CORUM) [PMID 25205765]; DYNLT1 (CORUM) [PMID 25205765]; DYNLT3 (CORUM) [PMID 25205765]; NUDCD3 (CORUM) [PMID 25205765].